HSD17B2 (Homo sapiens): relations recorded in curated interaction databases

HSD17B2 interacts with ARL6IP5 (BioGRID) [PMID 33961781]; CFTR (IntAct) [PMID 35156780]; ERGIC2 (IntAct/BioGRID) [PMID 26186194, 28514442, 33961781]; ERGIC3 (BioGRID) [PMID 33961781]; HNF1A (BIND) [PMID 14988562]; HNF4A (BIND) [PMID 14988562]; IFITM3 (BioGRID) [PMID 33961781]; INSR (BioGRID) [PMID 33961781]; MBNL2 (BioGRID) [PMID 26186194]; REEP5 (BioGRID) [PMID 33961781]; REEP6 (BioGRID) [PMID 33961781]; TMEM109 (BioGRID) [PMID 33961781].